dynein heavy chain binding
Canis lupus familiaris, Gene Ontology annotations

Binding to a heavy chain of the dynein complex.

Identifier: GO:0045504
Parent terms: is a protein binding
Aspect: molecular function
Evidence codes: IBA biological aspect of ancestor; IEA electronic annotation

Genes annotated directly (3):
- DNALI1 (dynein axonemal light intermediate chain 1): enables, IEA
- DYNC1I2 (dynein cytoplasmic 1 intermediate chain 2): enables, IEA
- DYNC2I1 (dynein 2 intermediate chain 1): enables, IEA

Genes annotated directly: enables, IBA; IEA (10):
DNAL1, DNAI2, DNAI1, DNAI3, DYNC1I1, DYNC1LI2, DYNC2LI1, DYNC1LI1, DYNC2I2, DNAI4
